GO term: Ku70:Ku80 complex
Species: Macaca mulatta
Database: Gene Ontology annotations
Description: Heterodimeric protein complex composed of a 70 kDa and a 80 kDa subunit, binds DNA through a channel formed by the heterodimer. Functions in DNA double stranded break repair, chromosome maintenance, transcription regulation, V(D)J recombination, and activation of DNA-PK.
Identifier: GO:0043564
Synonyms: Ku70:Ku80 heterodimer
Parent terms: is a nuclear protein-containing complex
Aspect: cellular component
Evidence codes: IBA biological aspect of ancestor; IEA electronic annotation

Genes annotated directly (4):
- F6YRS3: part of, IBA; IEA
- PAXX (PAXX non-homologous end joining factor): colocalizes with, IEA
- XRCC5 (X-ray repair cross complementing 5): part of, IEA; IBA
- XRCC6 (X-ray repair cross complementing 6): part of, IEA; IBA
